Organism: Drosophila melanogaster
Source: FlyBase gene groups

Protein methyltransferases (P-METH) (64):
- Smyd4-4 (SET and MYND domain containing, class 4, member 4)
- HemK2 (HemK methyltransferase 2)
- Setd3 (SET domain containing 3)
- SmydA-2 (SET and MYND domain containing, arthropod-specific, member 2)
- SmydA-8 (SET and MYND domain containing, arthropod-specific, member 8)
- Hmt4-20 (Histone methyltransferase 4-20)
- CG5013 (uncharacterized protein)
- trx (trithorax)
- Ntmt (N-terminal methyltransferase)
- Art8 (Arginine methyltransferase 8)
- CG9643 (uncharacterized protein)
- ham (hamlet)
- SmydA-9 (SET and MYND domain containing, arthropod-specific, member 9)
- Pcmt (Protein-L-isoaspartate (D-aspartate) O-methyltransferase)
- SmydA-6 (SET and MYND domain containing, arthropod-specific, member 6)
- ash1 (absent, small, or homeotic discs 1)
- Su(var)3-9 (Suppressor of variegation 3-9)
- gpp (grappa)
- CG10909 (uncharacterized protein)
- SmydA-7 (SET and MYND domain containing, arthropod-specific, member 7)
- CG3793 (uncharacterized protein)
- CG3337 (uncharacterized protein)
- Smyd4-3 (SET and MYND domain containing, class 4, member 3)
- CG9154 (uncharacterized protein)
- Smyd3 (SET and MYND domain containing, class 3)
- trr (trithorax-related)
- HemK1 (HemK methyltransferase 1)
- CG10947 (uncharacterized protein)
- Lpt (Lost PHDs of trr)
- Set8 (SET domain containing 8)
- Fib (Fibrillarin)
- SmydA-3 (SET and MYND domain containing, arthropod-specific, member 3)
- Art3 (Arginine methyltransferase 3)
- Art1 (Arginine methyltransferase 1)
- CG7889 (uncharacterized protein)
- CG17219 (uncharacterized protein)
- Art9 (Arginine methyltransferase 9)
- agt (O-6-alkylguanine-DNA alkyltransferase)
- Smyd4-1 (SET and MYND domain containing, class 4, member 1)
- Icmt (Isoprenylcysteine carboxyl methyltransferase)
- Art7 (Arginine methyltransferase 7)
- CG4565 (uncharacterized protein)
- NSD (Nuclear receptor binding SET domain protein)
- E(z) (Enhancer of zeste)
- CG2614 (uncharacterized protein)
- CG10584 (uncharacterized protein)
- Set2 (SET domain containing 2)
- CG17726 (uncharacterized protein)
- Smyd5 (SET and MYND domain containing, class 5)
- Dph5 (Diphthamide methyltransferase)
- Set1 (SET domain containing 1)
- egg (eggless)
- SmydA-4 (SET and MYND domain containing, arthropod-specific, member 4)
- Art6 (Arginine methyltransferase 6)
- CG5339 (uncharacterized protein)
- SmydA-5 (SET and MYND domain containing, arthropod-specific, member 5)
- csul (capsuleen)
- Art4 (Arginine methyltransferase 4)
- G9a (G9a)
- CG32152 (uncharacterized protein)
- Smyd4-2 (SET and MYND domain containing, class 4, member 2)
- CG33230 (uncharacterized protein)
- Art2 (Arginine methyltransferase 2)
- SmydA-1 (SET and MYND domain containing, arthropod-specific, member 1)

Unclassified methyltransferases (METH-U) (13):
CG2906, CG18661, Coq3, Coq5, Ts, CG8067, CG13126, CG10621, CG11596, Gnmt, Bhmt, jhamt, CG33964

Rna methyltransferases (RNAMT) (51):
aft, bin3, CG1074, CG10903, CG10909, CG11109, CG11342, CG11837, CG12128, CG1239, CG12822, CG12863, CG14100, CG14618, CG14683, CG17807, CG18048, CG18596, CG18853, CG32281, CG34195, CG3527, CG3808, CG4045, CG7137,
CG7544, CG8545, CG8939, CG9386, Cmtr1, Fib, fid, Hen1, l(2)10685, Mettl2, Mettl3, Mettl4, Mettl5, Mrm2, Mt2, mtTFB1, mtTFB2, Nsun2, Nsun5, Rnmt, rswl, Tgs1, Trm1, Trm7-32, Trm7-34,
Trmt61

Gene group: Methyltransferases (METH)
Identifier: FBgg0001159
Parent terms: subgroup of One-carbon group transferases (TFTC)
Child terms with annotated genes: Protein methyltransferases (P-METH) (64); Unclassified methyltransferases (METH-U) (13); Rna methyltransferases (RNAMT) (51)
